Organism: Candida albicans SC5314
Source: Gene Ontology annotations
Aspect: biological process
Evidence codes: IBA biological aspect of ancestor; IEA electronic annotation; IMP mutant phenotype

Genes annotated directly (4):
- CAALFM_C104970WA (translation initiation factor 3 subunit): involved in, IBA
- DNM1 (dynamin-related GTPase): involved in, IBA
- NUM11: acts upstream of or within, IMP PMID:40531863
- TUB2 (beta-1 tubulin): acts upstream of or within, IEA

GO term: intracellular distribution of mitochondria
Any process that establishes the spatial arrangement of mitochondria within the cell.
Identifier: GO:0048312
Synonyms: mitochondria positioning within cell; mitochondrion positioning within cell
Parent terms: is a mitochondrion distribution
